regulation of branching involved in salivary gland morphogenesis by extracellular matrix-epithelial cell signaling
Rattus norvegicus, Gene Ontology annotations

Any process that modulates the rate, frequency, or extent of salivary gland branching as a result of the transfer of information from the extracellular matrix to the epithelium of the salivary gland.

Identifier: GO:0060668
Synonyms: regulation of branching involved in salivary gland morphogenesis by extracellular matrix-epithelial cell signalling
Parent terms: is a extracellular matrix-cell signaling; is a regulation of branching involved in salivary gland morphogenesis
Aspect: biological process
Evidence codes: ISO sequence orthology

Genes annotated directly (1):
- Ntn4 (netrin 4): acts upstream of or within, ISO
